GO term: negative regulation of TRAIL-activated apoptotic signaling pathway
Species: Gallus gallus
Database: Gene Ontology annotations
Description: Any process that stops, prevents or reduces the frequency, rate or extent of TRAIL-activated apoptotic signaling pathway.
Identifier: GO:1903122
Synonyms: down regulation of TRAIL-activated apoptotic signaling pathway; down regulation of TRAIL-activated extrinsic apoptotic signaling pathway; down regulation of TRAIL-induced apoptotic signaling pathway; down regulation of tumor necrosis factor-related apoptosis-inducing ligand apoptotic signaling pathway; down-regulation of TRAIL-activated apoptotic signaling pathway; down-regulation of TRAIL-activated extrinsic apoptotic signaling pathway
Parent terms: is a negative regulation of extrinsic apoptotic signaling pathway via death domain receptors; is a regulation of TRAIL-activated apoptotic signaling pathway
Regulates: negatively regulates TRAIL-activated apoptotic signaling pathway
Aspect: biological process
Evidence codes: IEA electronic annotation

Genes annotated directly (1):
- PARK7 (Parkinsonism associated deglycase): involved in, IEA
